Organism: Homo sapiens
Source: Harmonizome dataset Pathway Commons Protein-Protein Interactions
Set type: interacting protein
Association: protein-protein associations from low-throughput or high-throughput protein-protein interaction data
Measurement: association by data aggregation

Genes (106):
- KIF5A (kinesin family member 5A)
- CSE1L (chromosome segregation 1 like)
- ANXA4 (annexin A4)
- AP2A2 (adaptor related protein complex 2 subunit alpha 2)
- ARPC3 (actin related protein 2/3 complex subunit 3)
- CLTC (clathrin heavy chain)
- CDC42 (cell division cycle 42)
- CDC42BPB (CDC42 binding protein kinase beta)
- ADD1 (adducin 1)
- SAR1B (secretion associated Ras related GTPase 1B)
- RHOC (ras homolog family member C)
- KPNB1 (karyopherin subunit beta 1)
- SERPINH1 (serpin family H member 1)
- RAC2 (Rac family small GTPase 2)
- CAND1 (cullin associated and neddylation dissociated 1)
- S100A9 (S100 calcium binding protein A9)
- ILF3 (interleukin enhancer binding factor 3)
- MYL6B (myosin light chain 6B)
- CLINT1 (clathrin interactor 1)
- GBE1 (1,4-alpha-glucan branching enzyme 1)
- SEPTIN9 (septin 9)
- RAB11A (RAB11A, member RAS oncogene family)
- ANXA1 (annexin A1)
- KIF5B (kinesin family member 5B)
- ACTN1 (actinin alpha 1)
- RAB5A (RAB5A, member RAS oncogene family)
- RAB8A (RAB8A, member RAS oncogene family)
- FLNC (filamin C)
- ANXA6 (annexin A6)
- EPB41 (erythrocyte membrane protein band 4.1)
- PITPNB (phosphatidylinositol transfer protein beta)
- RAB7A (RAB7A, member RAS oncogene family)
- SORBS1 (sorbin and SH3 domain containing 1)
- STX7 (syntaxin 7)
- NAP1L4 (nucleosome assembly protein 1 like 4)
- ARF4 (ARF GTPase 4)
- ARF1 (ARF GTPase 1)
- VPS4B (vacuolar protein sorting 4 homolog B)
- WASF2 (WASP family member 2)
- AP1B1 (adaptor related protein complex 1 subunit beta 1)
- ANXA7 (annexin A7)
- PHACTR4 (phosphatase and actin regulator 4)
- CST4 (cystatin S)
- VTA1 (vesicle trafficking 1)
- CD9 (CD9 molecule)
- CAPZA1 (capping actin protein of muscle Z-line subunit alpha 1)
- PFKL (phosphofructokinase, liver type)
- MX1 (MX dynamin like GTPase 1)
- SSRP1 (structure specific recognition protein 1)
- BZW1 (basic leucine zipper and W2 domains 1)
- DOCK5 (dedicator of cytokinesis 5)
- GET3 (guided entry of tail-anchored proteins factor 3, ATPase)
- MARCKS (myristoylated alanine rich protein kinase C substrate)
- COPB1 (coat protein complex I subunit beta 1)
- EPB41L2 (erythrocyte membrane protein band 4.1 like 2)
- SEPTIN2 (septin 2)
- COPG2 (coat protein complex I subunit gamma 2)
- DNM2 (dynamin 2)
- MYH14 (myosin heavy chain 14)
- PFKM (phosphofructokinase, muscle)
- SLK (STE20 like kinase)
- COPZ1 (coat protein complex I subunit zeta 1)
- SEPTIN7 (septin 7)
- SNX2 (sorting nexin 2)
- PLA2G4A (phospholipase A2 group IVA)
- AR (androgen receptor)
- RACK1 (receptor for activated C kinase 1)
- RAB5B (RAB5B, member RAS oncogene family)
- SRP14 (signal recognition particle 14)
- LDHA (lactate dehydrogenase A)
- MYL6 (myosin light chain 6)
- LIMS1 (LIM zinc finger domain containing 1)
- VSNL1 (visinin like 1)
- ACTG1 (actin gamma 1)
- SEPTIN11 (septin 11)
- G3BP1 (G3BP stress granule assembly factor 1)
- IQGAP2 (IQ motif containing GTPase activating protein 2)
- PFKP (phosphofructokinase, platelet)
- PIP (prolactin induced protein)
- MYL12A (myosin light chain 12A)
- DOCK1 (dedicator of cytokinesis 1)
- MYO1D (myosin ID)
- SPTAN1 (spectrin alpha, non-erythrocytic 1)
- UBC (ubiquitin C)
- EZR (ezrin)
- RAB5C (RAB5C, member RAS oncogene family)
- CFL1 (cofilin 1)
- RAB1A (RAB1A, member RAS oncogene family)
- SRP68 (signal recognition particle 68)
- MYL12B (myosin light chain 12B)
- NUDC (nuclear distribution C, dynein complex regulator)
- SPTBN1 (spectrin beta, non-erythrocytic 1)
- SRP72 (signal recognition particle 72)
- MSN (moesin)
- HLA-A (major histocompatibility complex, class I, A)
- FLNA (filamin A)
- TRIM28 (tripartite motif containing 28)
- MYH9 (myosin heavy chain 9)
- AP3S1 (adaptor related protein complex 3 subunit sigma 1)
- ANXA11 (annexin A11)
- AKR7A2 (aldo-keto reductase family 7 member A2)
- IQGAP1 (IQ motif containing GTPase activating protein 1)
- ACTB (actin beta)
- RAC1 (Rac family small GTPase 1)
- FLNB (filamin B)
- ACTR1A (actin related protein 1A)

Set: APOL2
apolipoprotein L, 2. This gene is a member of the apolipoprotein L gene family. The encoded protein is found in the cytoplasm, where it may affect the movement of lipids or allow the binding of lipids to organelles. Two transcript variants encoding the same protein have been found for this gene. [provided by RefSeq, Jul 2008] (NCBI Entrez Gene Database, 23780)
Link: http://www.ncbi.nlm.nih.gov/gene/23780
